Organism: Candida dubliniensis CD36
Source: Gene Ontology annotations
Aspect: biological process
Evidence codes: IEA electronic annotation

Genes annotated directly (2):
- HYS2 (DNA-directed DNA polymerase delta subunit): acts upstream of or within, IEA
- POL3 (DNA-directed DNA polymerase delta): acts upstream of or within, IEA

GO term: DNA synthesis involved in UV-damage excision repair
Any DNA synthesis that is involved in UV-damage excision repair.
Identifier: GO:1904161
Synonyms: DNA synthesis involved in UV-damaged DNA endonuclease-dependent excision repair; DNA synthesis involved in UVDE-dependent excision repair; DNA synthesis involved in UVER
Parent terms: is a DNA synthesis involved in DNA repair; part of UV-damage excision repair
